MYO15A (Homo sapiens): relations recorded in MSigDB transcription factor motif sets

MYO15A has its expression controlled by GTF3A; POU1F1; TEF.